LINC00659 (Homo sapiens): relations recorded in curated interaction databases

LINC00659 interacts with VIRMA (BioGRID) [PMID 29507755].